Set: Macacine alphaherpesvirus 1 envelope glycoprotein G (gene: US4)
Species: Homo sapiens
Database: Enrichr library Virus-Host PPI P-HIPSTer 2020
Set type: human proteins that interact, or are predicted to interact, with a virus or viral protein
Resource: http://phipster.org/

Genes (25):
- ADRB2 (adrenoceptor beta 2)
- AP2A1 (adaptor related protein complex 2 subunit alpha 1)
- ATM (ATM serine/threonine kinase)
- B2M (beta-2-microglobulin)
- BAG3 (BAG cochaperone 3)
- CD226 (CD226 molecule)
- CD8A (CD8 subunit alpha)
- CSNK2A1 (casein kinase 2 alpha 1)
- EGFR (epidermal growth factor receptor)
- FN1 (fibronectin 1)
- GRB2 (growth factor receptor bound protein 2)
- ITGA4 (integrin subunit alpha 4)
- SFN (stratifin)
- SRC (SRC proto-oncogene, non-receptor tyrosine kinase)
- STAT1 (signal transducer and activator of transcription 1)
- STAT3 (signal transducer and activator of transcription 3)
- TRIB3 (tribbles pseudokinase 3)
- UBC (ubiquitin C)
- VCAM1 (vascular cell adhesion molecule 1)
- YWHAB (tyrosine 3-monooxygenase/tryptophan 5-monooxygenase activation protein beta)
- YWHAE (tyrosine 3-monooxygenase/tryptophan 5-monooxygenase activation protein epsilon)
- YWHAG (tyrosine 3-monooxygenase/tryptophan 5-monooxygenase activation protein gamma)
- YWHAH (tyrosine 3-monooxygenase/tryptophan 5-monooxygenase activation protein eta)
- YWHAQ (tyrosine 3-monooxygenase/tryptophan 5-monooxygenase activation protein theta)
- YWHAZ (tyrosine 3-monooxygenase/tryptophan 5-monooxygenase activation protein zeta)
